# mater

Organism: Homo sapiens
Source: Harmonizome dataset GeneRIF Biological Term Annotations
Set type: biological term
Association: gene-biological term associations from literature-supported statements describing functions of genes
Measurement: association by literature curation

Genes (9):
- AQP1 (aquaporin 1 (Colton blood group))
- HIF1A (hypoxia inducible factor 1 subunit alpha)
- ICAM1 (intercellular adhesion molecule 1)
- ITGAL (integrin subunit alpha L)
- ITGB2 (integrin subunit beta 2)
- KCNK3 (potassium two pore domain channel subfamily K member 3)
- KCNK9 (potassium two pore domain channel subfamily K member 9)
- NLRP5 (NLR family pyrin domain containing 5)
- PRKCE (protein kinase C epsilon)
